Organism: Homo sapiens
Source: miEAA, miRPathDB GO Biological process mature

microRNAs (1):
- hsa-miR-224-5p

microRNA set: negative regulation of fibrinolysis
